Sox2
Mus musculus, miEAA, TransmiR Transcription factors precursor

microRNAs (87):
- mmu-mir-101c
- mmu-mir-106a
- mmu-mir-1198
- mmu-mir-12185
- mmu-mir-12193
- mmu-mir-12194
- mmu-mir-124-2
- mmu-mir-133b
- mmu-mir-141
- mmu-mir-152
- mmu-mir-1893
- mmu-mir-1897
- mmu-mir-1970c
- mmu-mir-19b-2
- mmu-mir-200a
- mmu-mir-200b
- mmu-mir-200c
- mmu-mir-206
- mmu-mir-20b
- mmu-mir-26a-2
- mmu-mir-28a
- mmu-mir-290a
- mmu-mir-290b
- mmu-mir-291a
- mmu-mir-291b
- mmu-mir-292a
- mmu-mir-292b
- mmu-mir-293
- mmu-mir-294
- mmu-mir-295
- mmu-mir-302a
- mmu-mir-302b
- mmu-mir-302c
- mmu-mir-302d
- mmu-mir-3075
- mmu-mir-3095
- mmu-mir-30a
- mmu-mir-346
- mmu-mir-350
- mmu-mir-3569
- mmu-mir-363
- mmu-mir-367
- mmu-mir-378c
- mmu-mir-3967
- mmu-mir-429
- mmu-mir-491
- mmu-mir-5098
- mmu-mir-5123
- mmu-mir-546
- mmu-mir-5618
- mmu-mir-5620
- mmu-mir-6236
- mmu-mir-6345
- mmu-mir-6394
- mmu-mir-6405
- mmu-mir-6539
- mmu-mir-664
- mmu-mir-6899
- mmu-mir-6907
- mmu-mir-6927
- mmu-mir-6934
- mmu-mir-6957
- mmu-mir-6967-2
- mmu-mir-6996
- mmu-mir-6998
- mmu-mir-701
- mmu-mir-7015
- mmu-mir-7032
- mmu-mir-7035
- mmu-mir-7039
- mmu-mir-704
- mmu-mir-705
- mmu-mir-7061
- mmu-mir-7074
- mmu-mir-708
- mmu-mir-7117
- mmu-mir-7214
- mmu-mir-7656
- mmu-mir-7662
- mmu-mir-7669
- mmu-mir-7672
- mmu-mir-7678
- mmu-mir-8120
- mmu-mir-9-2
- mmu-mir-92a-2
- mmu-mir-92b
- mmu-mir-9b-2
